# Plasma cell, Spleen

Organism: Homo sapiens
Source: CellMarker 2.0
Tissue: Spleen
Condition: normal

Marker genes (13):
- DPEP1 (dipeptidase 1): experiment (PMID 32351704)
- IGHA1 (immunoglobulin heavy constant alpha 1): experiment (PMID 34872616)
- IGHA2 (immunoglobulin heavy constant alpha 2 (A2m marker)): experiment (PMID 32351704, 34872616)
- IGHG1 (immunoglobulin heavy constant gamma 1 (G1m marker)): experiment (PMID 31892341, 34872616)
- IGHM (immunoglobulin heavy constant mu): experiment (PMID 31892341, 34872616)
- IGKC (immunoglobulin kappa constant): experiment (PMID 32351704, 34872616)
- IGLC2 (immunoglobulin lambda constant 2): experiment (PMID 34872616)
- IGLC3 (immunoglobulin lambda constant 3 (Kern-Oz+ marker)): experiment (PMID 34872616)
- IGLL5 (immunoglobulin lambda like polypeptide 5): experiment (PMID 34872616)
- JCHAIN (joining chain of multimeric IgA and IgM): experiment (PMID 31892341, 32351704, 34872616)
- MZB1 (marginal zone B and B1 cell specific protein): experiment (PMID 34872616)
- SDC1 (syndecan 1): experiment (PMID 31892341, 32351704, 34872616)
- XBP1 (X-box binding protein 1): experiment (PMID 31892341, 34872616)

Cell Ontology: CL:0000786
Papers: scRNA-seq assessment of the human lung, spleen, and esophagus tissue stability after cold preservation. Genome biology 2020 (PMID 31892341) | Single-cell RNA sequencing reveals the heterogeneity of liver-resident immune cells in human. Cell discovery 2020 (PMID 32351704) | geneBasis: an iterative approach for unsupervised selection of targeted gene panels from scRNA-seq. Genome biology 2021 (PMID 34872616)
